Organism: Gallus gallus
Source: Gene Ontology annotations
Aspect: molecular function
Further genes annotated only to more specific terms: 302
Evidence codes: IEA electronic annotation

Genes annotated directly: enables, IEA (15):
GNA11 GNA12 GNA13 GNA14 GNAI1 GNAI2 GNAI3 GNAL GNAO1 GNAQ GNAS GNAT1 GNAT2 GNAT3 GNAZ

GO term: guanyl nucleotide binding
Binding to a guanyl nucleotide, consisting of guanosine esterified with (ortho)phosphate.
Identifier: GO:0019001
Parent terms: is a purine nucleotide binding
Child terms with annotated genes: guanyl deoxyribonucleotide binding (1); guanyl ribonucleotide binding (316)
